Stat5b (signal transducer and activator of transcription 5B)
Mus musculus, ChIP-Atlas target genes

Method: ChIP-seq peaks within 1 kb of the transcription start site, averaged over public experiments; at most 1,000 genes are listed

Genes ranked by mean peak score (1000):
Cish, Socs2, Lta, Eif5a, Bcl6, Poli, Gbp7, Socs3, Ikzf4, Rhoq, Rasgrp1, Cndp2, Cdk5rap1, Mzt2, Flt3l, Zfp398, Aldh18a1, Nek7, Katnb1, Irf2, Zfp652, Ptpn2, Tfpt, Prpf31, Pilrb1,
Nsd3, Ppm1k, Psmd3, Adck1, Kbtbd3, Aasdhppt, Cnot4, Crem, Gtf2a2, Ergic2, Arid5a, Atp11b, Zfp58, Bbs12, Nup153, Il10ra, Garin3, Golga7, Il7r, Igtp, Il18rap, Osm, Tars1, Sspn, Them4,
Rnasel, Ifi35, Afg2a, Nudt6, Usp39, Mrpl30, Mitd1, Zbp1, Irf9, Irgm2, Kmo, Mettl25, Ccdc59, Ca12, Bhlhe40, D16Ertd472e, Tes, Emp1, Arln, Zfp455, Lpp, Il18bp, Zfp458, Lsm4, Pcgf5,
Tial1, Rcan3, Pan2, Bcl2l1, Togaram1, Klhl28, Fbxo17, Cetn4, Ccnd2, Ppfibp2, Mettl13, Asmt, Gm5544, Kdsr, Rraga, Wdr77, Atp5pb, Rbm25, Mbnl1, Etv6, Vrk1, Zfp595, Serpinb6a, Ripk1, Khsrp,
Kif3b, Clk1, Noc4l, Ddx51, 4833439L19Rik, Mcf2l, Traf6, Gpr146, Fgl2, Taf4b, Nsun4, Tefm, Crebrf, Oxnad1, Lilrb4b, Dph3, Slc14a1, Zfp933, Akap7, Atg16l1, Prrg4, Dcaf1, Treml2, Cuta, Ctla2a,
Trim30c, Coro6, Rbm27, Gbp5, Txnrd1, Irf8, Or10aa1, Commd7, Gm12250, Gclm, Fas, Spef2, Lta4h, Lcp2, Tmem109, Dbp, Wars2, Klrc2, Icosl, Dhx34, Zfp456, Ubald2, Taf11, Anks1, Ifnar2,
Lif, Hdac1, Ahcyl2, Stambpl1, Zfp429, Sfi1, Lilrb4a, Spatc1l, Snf8, Serpina3g, Prr13, Tnks2, Klrc3, Plec, Rab5a, Plscr1, P2ry14, Tlcd1, Oasl1, Nek8, Rsrc2, Kntc1, Ncbp3, Isoc1, Sft2d2,
Klc3, Psmc6, Afg1l, Nfxl1, Zfp65, Lsr, Fam187b, Ikzf2, Cast, Nsmce1, Klf9, Rexo2, Arih1, Ndufv1, Akap10, Czib, Cdkn1a, Hsh2d, Mrpl11, Cmtm6, Zfp91, Lpxn, Prkch, Surf6, Fhit,
Tmem71, Efcab3, Wipf1, Gm2a, Jmjd7, Rsl1, Arf6, Tpt1, Cdkl4, Nr4a2, Stat2, Cstf3, Tgtp1, Atg10, Apobec3, Gpr55, Abhd11, Kmt2a, 2310011J03Rik, Rnf38, Ubxn4, Fhip1b, H4f16, Slc52a3, Nop53,
Oacyl, Icam1, Gpr18, Gimap5, Elmo2, Itpka, Camsap2, Susd3, Whr1, Dxo, Foxp1, Phb1, Csk, Zfp696, Fundc2b, Serpina3f, Ankrd50, Psmd11, Id1, Zkscan6, Gm12185, Ddx3x, Tpp2, Iws1, Pros1,
Cfap126, Utp23, Espn, Ubxn7, Flot1, Larp4, Rps3, D630039A03Rik, Ikzf5, Acadsb, Mysm1, Parp11, Epsti1, Spsb3, Nubp2, Lrch3, Vwa5a, Rlim, Tnfrsf9, Slc25a42, Fbxl20, Churc1, Mrpl22, Csf2rb, Slc17a5,
Hnrnpf, Msto1, Clnk, Camta1, Pccb, Zc3hc1, Slc13a1, Rsbn1, Gbp11, Ifi213, Gpcpd1, Mob3b, Psmc2, Dnajc2, Ino80c, Parp9, Dtx3l, Maff, Hdac7, Ca13, Aifm3, Satb1, Tab2, Fcgr1, Scn2b,
Setd7, Zfp719, Ets1, Txk, Smc4, Ift80, Zbtb32, Nlrp3, Bsdc1, Ltb, Rrn3, Muc1, Resf1, Arih2, Atp5po, Asap1, Asb7, Nudcd1, Id2, Eny2, Cd69, Plcxd2, Lrp8, Bltp2, Thrap3,
Ankrd24, Samhd1, Pih1d1, Aldh16a1, Shtn1, Sesn2, Zfp317, Ubp1, Clasp2, Slc26a10, Vars1, D17H6S56E-5, Sugct, H4c3, Polg2, Rasgrp3, A130010J15Rik, Dok2, Sting1, Il12rb2, Ifi47, Gpr31b, Pdcd4, H4c18, Bltp3b,
Zfp609, Il24, Nars2, Diablo, Manbal, Tec, Sulf2, Usf1, Sirpa, Cmc1, Pkn1, H1f10, Rnf24, Casp8, Ggta1, Orai1, Mtfr2, Zfp26, Pik3cd, Mgat1, Il2ra, Mfsd2a, Gtf2h4, Lypla2, Crebl2,
Adar, Jade2, Aff1, Nop58, Rps29, Catsperg1, Rab6a, Mpzl3, Hnrnpr, Gyg1, Gm5111, E4f1, Rpain, Tgtp2, Il1b, Zfp1, Clptm1l, Fastk, Inpp5a, Def6, Csf2rb2, Rwdd1, Picalm, Psen1, Parp14,
Unk, Ppme1, C2cd3, Erbin, Clpp, Srrd, Hps4, Dock10, Cep128, Sema4d, Hbb-bs, Hbb-b1, Snrnp35, Txlna, H2-DMb2, Soat2, Eif4e3, Wdr11, Dnmt3a, Mei4, H4c9, Enthd1, Ccl17, Sphk1, Ndufb1,
Cpsf2, Zbtb18, Nlrp10, Lpar5, Arl8b, Uap1, Slamf1, Crppa, Slf1, 2210408I21Rik, Aars1, Sytl3, Poc5, Rbx1, Abcb1b, Nbn, Zfp94, Ap1g1, Ddx52, Fbxo48, Cyp4f13, Tdrd3, Pglyrp2, G6pc3, Gbp3,
Nfkbia, Ndst1, Tent5a, Snx10, Orc4, Mbd5, Cdk2ap2, Rnf180, Ly96, Igsf8, Mvd, Napsa, AI987944, Sema3b, Cd40, S100a3, Irag2, Zfp362, Taf5, Tet3, Il18r1, Rnaseh2a, H4c17, Ublcp1, Pik3r5,
Cabcoco1, Iba57, Gcnt4, Jun, Sytl1, Osbpl1a, Abhd17b, 1110059E24Rik, Sri, Pdcd1lg2, Nipsnap3b, Il2rb, Wdr86, Cldn8, Rrp12, Pkhd1l1, Itih5, Wac, Zap70, Casp4, Dyrk3, H4c12, Hoxc5, Cers6, Traf5,
Sh3bp2, Mrpl52, Zfp953, Gfod2, Tor1aip2, Rffl, Spdl1, Spag1, Tbxas1, Sec23ip, Cct5, Atpsckmt, Ube2f, Nfyc, Ipo11, Irf1, Mapk13, Rapgef6, Cox7a2, Mettl21a, Zfp658, Tmem217, Tbc1d22b, Lair1, Ncaph2,
Lmf2, Ccm2, Ski, Ppm1m, Stat3, Ppard, Tuba4a, Eepd1, Capg, Max, Scaf1, Suz12, Nuak2, Rpp38, Med7, Ubr1, Arl6ip1, Amigo3, Grap2, Zfp608, Thumpd2, Slc39a13, Fut7, Birc3, H4c4,
Rmdn3, Fzd7, Gm4925, Arl1, Gimap4, Crebzf, Clec7a, Dapp1, Tnfsf14, Hspbp1, Smc6, Gen1, Sipa1l3, Tgm1, Ibtk, Slc44a2, Syk, Parl, Trim30a, Il10rb, Papss2, Tab3, Retreg1, Izumo1r, Slc25a30,
Kpna1, Cwh43, Hmg20a, Cytip, Wee1, Tafa3, Zdhhc7, H1f8, Mlst8, Tulp3, Csn3, Zfp446, P2ry10, Havcr2, Klk8, Dhx35, Btk, Snx3, Eml4, Tlr11, Map9, Psmb10, Pa2g4, Slfn1, Ffar2,
Cbl, Rbms1, Tmbim1, H2-T24, Aar2, Dhrs9, Syce1l, Sema6b, Mphosph9, Mtrfr, H4c14, Gdpd5, Ddx19b, Arid3a, Gsdmc, Socs1, Rs1, Ubl7, Tasl, Tex48, Ndufa3, Peak1, Tbc1d5, Tcf24, Tmem43,
Chchd4, Hbb-bt, Hbb-b2, Iigp1c, Nrros, Ffar4, Snrnp27, Gvin1, Gvin2, 4930555G01Rik, Tmed5, Ccdc18, Jtb, Cd274, Mfsd12, Tmem248, Pdzk1ip1, Polg, Cltc, Trpv2, Grk3, Trim55, Lmo2, Setmar, Hook2,
Fam110b, Dennd4a, Akt1, Plpbp, Sec24c, Ubb, Slc35g1, S100a5, Nsun6, Trim69, Ikzf3, Zfp46, Cbx1, Sbno2, Ndufa8, Morn5, Cenpu, Slamf8, Shfl, Zc3hav1, Nlrx1, H4c11, Zfp84, Klrk1, Tbk1,
Gprc5c, S100a11, Amn1, Exosc4, Zdhhc23, Praf2, Kctd13, Fyco1, Ttc41, Gpbar1, Trim12a, Zfp180, Lgals8, Cst7, Zfp457, Gimap3, Prickle1, Kbtbd7, Lrrc8a, Ccdc50, Wdr37, Sp4, Nfkbiz, Ptpn3, Ms4a6d,
Tnfsf11, Tnfaip3, Cd2ap, Cmklr1, Cnpy3, Echdc1, Mga, Psmd4, Mbnl2, Cnot11, Psmb8, Tspan8, Aldh2, Coasy, Irf4, Akap17b, Fnip1, Slc22a15, Lcmt2, Fam13b, Mapda, Gbp2, Lao1, H2-Ob, Ift70a2,
Mul1, H2-M3, Tnfaip8, Ctse, Nfkbie, Zc3h12c, Rgs12, Nuf2, Amz2, Pi4k2a, Gabarap, Rgs1, Mzf1, Wtap, Runx1, Ifi204, Hjurp, Art2b, A730008H23Rik, Dars2, Bcl2, Nupr1, Psme4, Kdm4d, Exoc3l4,
Snai3, Zfp217, Mtmr2, Cst3, Ctsc, Tjp2, Fkbp3, Shld1, Pira7, Pira6, Pira4, Pira11, Gm14548, Pigr, Pde7b, H4c2, Pank3, Ascl4, Ly6a, Hdgfl3, 2310022A10Rik, Scrn3, Cirsr, Pla2g7, Ifi203,
Gsk3a, Plk2, Itsn2, Ints13, Fgfr1op2, Uhrf1, Mef2c, H2ax, Polr2g, Prdx3, Elovl1, E2f5, Plekhg2, Cyp4a10, Matk, Zfp819, Wdfy4, Samd4b, Gmfg, Fam241a, Tmem229b, Ttc21a, Gorasp1, Ppp2r5b, Fnbp1,
Dcps, Spink10, Gm3488, Gm3317, Fbxo38, Tubgcp5, Klhl33, Zfp607b, Vim, Nsfl1c, Ift46, Ifi30, P2ry13, Eaf2, Tspan14, Timm9, 2700049A03Rik, Utp3, Sh3bp4, S100a6, Gtf3c2, Uqcrc2, Itk, Or5v1, Ralgds,
Il9, Klre1, Rchy1, Nucb1, Zfp142, Bcs1l, Tlr5, Srd5a3, Cd177, Ptafr, Hdgf, Tapbpl, Hsf4, Yes1, Wdhd1, Socs4, Deptor, Zcwpw2, Azi2, Tnk2, Rmi2, Il21, Pbxip1, Ifi205, Ifi211,
Phax, Aldh7a1, Nufip1, Gpalpp1, Cyrib, Vmn2r4, Skap2, 9430015G10Rik, Sltm, Tlr6, Dynlt2a2, Dynlt2a3, Myd88, Prkd2, Ksr1, Capn2, Tmem278, Tet2, Gzmb, Dennd6a, St7, Pprc1, Pja1, Mis18bp1, Rpl27,
Pdia4, Cfp, Ccdc71l, Adnp, Hivep2, Pcdhgb5, Grhl2, Cyp1b1, Tnip3, H6pd, Tyw2, Csn1s2a, Nme1, Tespa1, Fes, Il1rn, Ccl3, Supv3l1, Zfp383, Zfp780b, Igfals, Ubxn8, Spty2d1, Dmac1, Prdm2,
Lalba, Asb16, Slc2a9, Sirt7, Dedd, Scimp, Cd300a, Cacna1c, Fam193b, Dnajb12, Cwc15, Hsf2, Tpd52, Rab22a, Pxmp4, Acot7, Spag9, Huwe1, Wdr36, Ube2g2, Pym1, Prcc, Slc39a8, Gas2l3, B230219D22Rik,
Ptprr, Nrg1, Lipt1, Gm10408, Nr1d1, Cysltr1, Syncrip, Nfat5, Atf6, Ndfip1, Usp5, Gosr2, Cdca3, Card6, Gm5458, Acbd5, Isy1, Trim27, Rtn2, Apba1, Sucnr1, Stx11, H4c8, Gm5795, Ddx20,
Tbl1xr1, Klk1b11, Radil, Frk, Lnx2, Ehd1, Dnajc10, Pip4p1, Ftl1, Tle1, Cds2, Dgka, Fyn, Chkb, Acox3, Riok2, Gls2, R3hcc1l, Or4e2, Prkag1, Slc26a6, Plek, Grcc10, Tcte3, Glrp1,
Tatdn3, Nsl1, Mex3a, Gbp9, Speer1h, Rps7, Dennd5a, Nol8, Cenpp, Rab15, Map4k2, Abtb1, Abcf1, Msh4, Gimap7, Slc39a10, Ing3, Csn2, Polr2a, Insig1, Arap2, Pik3cg, Rnf31, Psme2, Pacrgl
